# niclosamide

Organism: Homo sapiens
Source: DSigDB
Evidence: approved drug, ChEMBL activity

Targets (23):
- CYP2D6 (cytochrome P450 family 2 subfamily D member 6 (gene/pseudogene)): AC50 31622.8 nM; Potency 31622.8 nM
- MAPT (microtubule associated protein tau): Potency 7079.5 nM
- AHR (aryl hydrocarbon receptor): Potency 1412.5 nM
- EHMT2 (euchromatic histone lysine methyltransferase 2): Potency 7943.3 nM
- TP53 (tumor protein p53): Potency 501.2 nM; Potency 891.3 nM; Potency 3981.1 nM
- CYP3A4 (cytochrome P450 family 3 subfamily A member 4): Potency 3162.3 nM; Potency 15848.9 nM; AC50 3162.28 nM
- HIF1A (hypoxia inducible factor 1 subunit alpha): Potency 2511.9 nM
- FZD1 (frizzled class receptor 1)
- IDH1 (isocitrate dehydrogenase (NADP(+)) 1): Potency 366.3 nM
- CYP2C9 (cytochrome P450 family 2 subfamily C member 9): Potency 631.0 nM; AC50 2511.89 nM; Potency 2511.9 nM; AC50 630.96 nM
- PKM (pyruvate kinase M1/2): Potency 3162.3 nM
- RXRA (retinoid X receptor alpha): Potency 2511.9 nM
- TSHR (thyroid stimulating hormone receptor): Potency 1000.0 nM; Potency 501.2 nM; Potency 338.1 nM
- NPC1 (NPC intracellular cholesterol transporter 1): Potency 39.8 nM; Potency 65.1 nM
- NFE2L2 (NFE2 like bZIP transcription factor 2): Potency 3063.8 nM
- CYP1A2 (cytochrome P450 family 1 subfamily A member 2): AC50 3981.07 nM; AC50 1258.93 nM
- SMN2 (survival of motor neuron 2, centromeric): Potency 125.9 nM; Potency 25118.9 nM
- RAB9A (RAB9A, member RAS oncogene family): Potency 100.0 nM
- MTOR (mechanistic target of rapamycin kinase): Potency 1166.8 nM; Potency 2074.9 nM
- ATXN2 (ataxin 2): Potency 3981.1 nM
- THPO (thrombopoietin): Potency 100.0 nM
- STAT3 (signal transducer and activator of transcription 3)
- GMNN (geminin DNA replication inhibitor): Potency 316.2 nM; Potency 3162.3 nM
